Set: West syndrome
Species: Homo sapiens
Database: Enrichr library Rare Diseases GeneRIF Gene Lists
Set type: genes associated with a disease
Resource: https://www.ncbi.nlm.nih.gov/gene/about-generif

Genes (117):
- ACE (angiotensin I converting enzyme)
- ACTA1 (actin alpha 1, skeletal muscle)
- ACTB (actin beta)
- ADAMTS17 (ADAM metallopeptidase with thrombospondin type 1 motif 17)
- ADGRG1 (adhesion G protein-coupled receptor G1)
- ADIPOQ (adiponectin, C1Q and collagen domain containing)
- ALDH18A1 (aldehyde dehydrogenase 18 family member A1)
- ALDH7A1 (aldehyde dehydrogenase 7 family member A1)
- ANKRD11 (ankyrin repeat domain 11)
- APOE (apolipoprotein E)
- AR (androgen receptor)
- ARX (aristaless related homeobox)
- ATP13A2 (ATPase cation transporting 13A2)
- BACE1 (beta-secretase 1)
- BRAF (B-Raf proto-oncogene, serine/threonine kinase)
- CCL2 (C-C motif chemokine ligand 2)
- CDK13 (cyclin dependent kinase 13)
- CDKL5 (cyclin dependent kinase like 5)
- COL2A1 (collagen type II alpha 1 chain)
- COL4A1 (collagen type IV alpha 1 chain)
- CRHR1 (corticotropin releasing hormone receptor 1)
- CRP (C-reactive protein)
- CYP17A1 (cytochrome P450 family 17 subfamily A member 1)
- CYP2B6 (cytochrome P450 family 2 subfamily B member 6)
- CYP2C19 (cytochrome P450 family 2 subfamily C member 19)
- CYP3A7 (cytochrome P450 family 3 subfamily A member 7)
- DHCR7 (7-dehydrocholesterol reductase)
- DNM1 (dynamin 1)
- EGFR (epidermal growth factor receptor)
- ELN (elastin)
- FBN1 (fibrillin 1)
- FGF21 (fibroblast growth factor 21)
- FKBP5 (FKBP prolyl isomerase 5)
- FMR1 (fragile X messenger ribonucleoprotein 1)
- FOXG1 (forkhead box G1)
- GABRA1 (gamma-aminobutyric acid type A receptor subunit alpha1)
- GRIN1 (glutamate ionotropic receptor NMDA type subunit 1)
- GRIN2B (glutamate ionotropic receptor NMDA type subunit 2B)
- HLA-B (major histocompatibility complex, class I, B)
- HLA-DRB1 (major histocompatibility complex, class II, DR beta 1)
- IGF1 (insulin like growth factor 1)
- IL10 (interleukin 10)
- IL18 (interleukin 18)
- IL1B (interleukin 1 beta)
- IL1RN (interleukin 1 receptor antagonist)
- IL27 (interleukin 27)
- IL6 (interleukin 6)
- INSR (insulin receptor)
- IRF5 (interferon regulatory factor 5)
- IRS1 (insulin receptor substrate 1)
- KCNQ2 (potassium voltage-gated channel subfamily Q member 2)
- KCNT1 (potassium sodium-activated channel subfamily T member 1)
- KMT2A (lysine methyltransferase 2A)
- KRAS (KRas proto-oncogene, GTPase)
- LCN2 (lipocalin 2)
- LEP (leptin)
- LMNA (lamin A/C)
- LOXL1 (lysyl oxidase like 1)
- MAGI2 (membrane associated guanylate kinase, WW and PDZ domain containing 2)
- MC2R (melanocortin 2 receptor)
- MC4R (melanocortin 4 receptor)
- MECP2 (methyl-CpG binding protein 2)
- MEFV (MEFV innate immunity regulator, pyrin)
- MIF (macrophage migration inhibitory factor)
- MLH1 (mutL homolog 1)
- MSH2 (mutS homolog 2)
- MT-ATP6 (mitochondrially encoded ATP synthase 6)
- MYCN (MYCN proto-oncogene, bHLH transcription factor)
- NDP (norrin cystine knot growth factor NDP)
- NF1 (neurofibromin 1)
- NFU1 (NFU1 iron-sulfur cluster scaffold)
- NIPBL (NIPBL cohesin loading factor)
- NOS3 (nitric oxide synthase 3)
- OCRL (OCRL inositol polyphosphate-5-phosphatase)
- PAX2 (paired box 2)
- PCDH19 (protocadherin 19)
- PDE5A (phosphodiesterase 5A)
- PIGA (phosphatidylinositol glycan anchor biosynthesis class A)
- PLA2G7 (phospholipase A2 group VII)
- PNPO (pyridoxamine 5'-phosphate oxidase)
- PON1 (paraoxonase 1)
- PRKACA (protein kinase cAMP-activated catalytic subunit alpha)
- PRNP (prion protein (Kanno blood group))
- PRRT2 (proline rich transmembrane protein 2)
- PTEN (phosphatase and tensin homolog)
- RUNX1 (RUNX family transcription factor 1)
- SCN1A (sodium voltage-gated channel alpha subunit 1)
- SCN2A (sodium voltage-gated channel alpha subunit 2)
- SCN8A (sodium voltage-gated channel alpha subunit 8)
- SCN9A (sodium voltage-gated channel alpha subunit 9)
- SERPINE1 (serpin family E member 1)
- SLC12A3 (solute carrier family 12 member 3)
- SLC13A5 (solute carrier family 13 member 5)
- SLC19A3 (solute carrier family 19 member 3)
- SLC6A4 (solute carrier family 6 member 4)
- SMAD3 (SMAD family member 3)
- SMC1A (structural maintenance of chromosomes 1A)
- SMCHD1 (structural maintenance of chromosomes flexible hinge domain containing 1)
- SORL1 (sortilin related receptor 1)
- SPTAN1 (spectrin alpha, non-erythrocytic 1)
- STXBP1 (syntaxin binding protein 1)
- TBC1D24 (TBC1 domain family member 24)
- TERC (telomerase RNA component)
- TGFB1 (transforming growth factor beta 1)
- TNF (tumor necrosis factor)
- TNFRSF1A (TNF receptor superfamily member 1A)
- TNFRSF4 (TNF receptor superfamily member 4)
- TNFSF4 (TNF superfamily member 4)
- TP53 (tumor protein p53)
- TSC1 (TSC complex subunit 1)
- TSC2 (TSC complex subunit 2)
- UBA5 (ubiquitin like modifier activating enzyme 5)
- UGT1A1 (UDP glucuronosyltransferase family 1 member A1)
- WDR45 (WD repeat domain 45)
- WT1 (WT1 transcription factor)
- WWOX (WW domain containing oxidoreductase)
- YWHAG (tyrosine 3-monooxygenase/tryptophan 5-monooxygenase activation protein gamma)
